Gene list: Tongue CAL-27 BTO:0000921 P001613-1
Species: Homo sapiens
Database: Enrichr library ProteomicsDB 2020
Set type: proteins with high abundance in a cell line or tissue by mass spectrometry
Resource: https://www.proteomicsdb.org/

Genes (257):
FKBP14, SENP6, LATS1, PKP1, URGCP, CASZ1, METTL1, ANLN, NCKAP1, SUPT6H, GSTT1, ATL3, DNAJA1, STYX, ADAT1, GTPBP8, JUP, OTUB1, HPRT1, KRT14, ISG15, TBX3, SLC25A6, PLXNA2, FHIP1A,
POLI, PEDS1, NLRP2, LARP6, USP40, EPC1, TRIM14, CWC25, KDM6A, TMEM40, CAPNS1, LPCAT3, ANXA1, GLUL, XPO1, EPS8L2, CLDN1, ATP6V1A, KIF13A, PHF12, AFAP1L2, STIP1, CHORDC1, EVI5, TK1,
DAGLB, IPO7, FBXO2, PDLIM1, PROM2, MPV17L2, LAMB3, GTF2IRD1, OSTF1, CALML3, YIF1A, PCNA, ADH6, CBFA2T2, YWHAE, AHNAK2, SMUG1, ITGA6, ANP32B, NDEL1, YWHAZ, APEX1, RIGI, PSME1, KRT6A,
CRIPT, FHIP2B, GSTP1, SPRR1B, UBE2K, VANGL1, PSME2, TRIM16, RAB39A, LMTK2, BAG3, RPRD1B, NOMO2, RGL2, SAMD4B, PDCD10, AGAP2, SOD2, FBXO11, KRT5, ANXA11, ALCAM, TOMM34, CDH3, DDR1,
CD44, AHNAK, SSH3, VAPB, SERPINB1, ITPA, OSBP, BCOR, BICD2, TAB3, DSC3, DNAJB4, SAMD9, PLXNA1, NIT2, TNRC6C, PLS3, PPL, GART, MOB1A, MCTP1, KRT17, LIMK2, DOLK, EIF4G1,
UBQLN1, SFN, RAB7A, TNRC18, PICALM, TPI1, ERAP2, EIF6, AHSG, TRERF1, PYGL, UCHL3, IRF6, RAB21, TBC1D2, UPP1, NTMT1, ITGB4, PLIN3, ZBTB44, F3, DLG5, RASAL2, DSP, CAPN1,
MYOF, TPCN1, TRIM4, CBR1, RAD23B, REST, UBE3C, HSD17B12, TRIM29, DAB2IP, SLC25A11, DNAJB1, PHF21A, EGFR, SIK2, COASY, S100A2, BARD1, ATG2A, ZBTB2, EIF3B, RIC8B, RASAL1, RAC1, TNFAIP2,
CCDC102A, MYO1B, KDELR2, PCBD2, ZNRF2, PPP4R1, DLG1, RELA, PKP3, PNP, RAB6A, FAAP100, CPNE1, AHDC1, BLM, SPC25, FSCN1, IRS1, LANCL2, MSH5, TPRG1L, GNPDA1, CCS, SLC23A2, CTNNA1,
IGFBP3, S100A9, CSPP1, DNAJA4, CAT, REEP3, SLFN11, VPS35, CACYBP, CTNND1, DPP3, PLCB3, HSP90AA1, OVCA2, TACSTD2, ERO1A, ARHGAP39, BCL2L12, PGAM1, HSPH1, SREBF2, IQGAP1, GTF2F2, GMPS, MAGEA4,
CLTC, COL17A1, SLC7A5, BAIAP2, EHD1, CTDSP1, PHLDA3, KRT15, SLC3A2, TUBB6, ZFPL1, TTC21B, MANSC1, FCER1G, LYST, PXMP4, PTGFRN, CSNK2B, GAPVD1, BCAM, CHMP3, NAXE, RAB5C, RCE1, TMEM33,
NEB, ITGB8, CHMP5, COMMD9, EFHD2, BAK1, VAPA
